microRNA set: GO0033179 proton transporting v type atpase v0 domain
Species: Homo sapiens
Database: miEAA, miRWalk GO mature

microRNAs (10):
- hsa-miR-132-3p
- hsa-miR-26b-5p
- hsa-miR-15b-5p
- hsa-miR-16-5p
- hsa-miR-421
- hsa-miR-218-5p
- hsa-miR-181a-5p
- hsa-miR-423-3p
- hsa-miR-335-5p
- hsa-miR-124-3p
